# regulation of B cell differentiation

Organism: Sus scrofa
Source: Gene Ontology annotations
Aspect: biological process
Evidence codes: IEA electronic annotation; ISS sequence or structural similarity

Any process that modulates the frequency, rate or extent of B cell differentiation.

Genes annotated directly (4):
- IKZF3 (IKAROS family zinc finger 3): involved in, IEA
- LOC100158069 (Fc receptor-like protein 3): involved in, IEA
- NFAM1 (NFAT activating protein with ITAM motif 1): involved in, IEA
- TLR9 (toll like receptor 9): involved in, ISS; IEA

Further genes annotated to more specific terms (12):
- MMP14 (matrix metallopeptidase 14)
- ATP11C (ATPase phospholipid transporting 11C)
- STAT5A (signal transducer and activator of transcription 5A)
- SFRP1 (secreted frizzled related protein 1)
- CD27 (CD27 molecule)
- INPP5D (inositol polyphosphate-5-phosphatase D)
- SPI1 (Spi-1 proto-oncogene)
- XBP1 (X-box binding protein 1)
- PCID2 (PCI domain containing 2)
- DDRGK1 (DDRGK domain containing 1)
- SYK (spleen associated tyrosine kinase)
- STAT5B (signal transducer and activator of transcription 5B)

Identifier: GO:0045577
Synonyms: regulation of B lymphocyte differentiation; regulation of B-cell differentiation; regulation of B-lymphocyte differentiation
Parent terms: is a regulation of lymphocyte differentiation; is a regulation of B cell activation
Regulates: regulates B cell differentiation
Child terms with annotated genes: negative regulation of B cell differentiation (1); positive regulation of B cell differentiation (11); regulation of plasma cell differentiation (2)
